Set: PMC4748538-12864 2016 2423 MOESM5 ESM.xlsx-Add F 4E Comp Down-Reg genes-Additional File 4E
Species: Homo sapiens
Database: Enrichr library Rummagene signatures
Study: PMC4748538
Set type: gene sets mined from supplementary tables of open-access papers
Resource: https://rummagene.com/

Labelled down (23):
- ADORA2B (adenosine A2b receptor)
- BICDL1 (BICD family like cargo adaptor 1)
- C3 (complement C3)
- CARHSP1 (calcium regulated heat stable protein 1)
- CDH16 (cadherin 16)
- CDO1 (cysteine dioxygenase type 1)
- CRTAC1 (cartilage acidic protein 1)
- CYBRD1 (cytochrome b reductase 1)
- EMP1 (epithelial membrane protein 1)
- GPHN (gephyrin)
- INSIG1 (insulin induced gene 1)
- ITGAL (integrin subunit alpha L)
- LRP3 (LDL receptor related protein 3)
- RAC2 (Rac family small GTPase 2)
- RND1 (Rho family GTPase 1)
- SDS (serine dehydratase)
- SERPING1 (serpin family G member 1)
- SLC30A1 (solute carrier family 30 member 1)
- SLC38A7 (solute carrier family 38 member 7)
- SREBF1 (sterol regulatory element binding transcription factor 1)
- SYNE4 (spectrin repeat containing nuclear envelope family member 4)
- TRPM2 (transient receptor potential cation channel subfamily M member 2)
- UBD (ubiquitin like modifier D)
